# caax-protein geranylgeranyltransferase activity

Organism: Homo sapiens
Source: Harmonizome dataset GO Molecular Function Annotations 2015
Set type: molecular function

Catalysis of the reaction: geranylgeranyl diphosphate + protein-cysteine = S-geranylgeranyl-protein + diphosphate. This reaction is the formation of a thioether linkage between the C-1 atom of the geranylgeranyl group and a cysteine residue fourth from the C-terminus of the protein. The protein substrates have the C-terminal sequence CA1A2X, where the terminal residue, X, is preferably leucine and A2 should not be aromatic. Known substrates include most g-subunits of heterotrimeric G proteins and Ras-related GTPases such as members of the Ras and Rac/Rho families. (Gene Ontology, GO_0004662)

Genes (2):
FNTA, PGGT1B

Link: http://amigo.geneontology.org/amigo/term/GO:0004662
